Cell type: Enterocyte, Intestine
Species: Homo sapiens
Database: CellMarker 2.0
Cell Ontology: CL:0000584
Papers: Genomic and transcriptomic profiling of carcinogenesis in patients with familial adenomatous polyposis. Gut 2019 (PMID 31744909) | A CRISPR/Cas9 genetically engineered organoid biobank reveals essential host factors for coronaviruses. Nature communications 2021 (PMID 34535662) | BMP gradient along the intestinal villus axis controls zonated enterocyte and goblet cell states. Cell reports 2022 (PMID 35235783)
Tissue: Intestine
Condition: normal

Marker genes (3):
- apolipoproteins: review (PMID 35235783)
- ANPEP (alanyl aminopeptidase, membrane): experiment (PMID 31744909)
- FABP1 (fatty acid binding protein 1): experiment (PMID 34535662); review (PMID 35235783)
